Organism: Homo sapiens
Source: ChEA3 tissue library, ovary
Content: genes co-expressed with the factor in samples of this tissue

Co-expressed genes (300):
RADIL, CPSF1P1, AC007279.2, LRFN3, CLIP3, SLC7A10, SUPT5H, TUBB8P9, RP11-478C6.1, AC006987.6, SIX2, CRYBA4, RP11-115P21.1, KRT18P27, IP6K2, RP1-315G1.1, IL27, SLC2A7, CTD-2501B8.5, DRAXINP1, OSTCP2, RBM22P6, RP11-1100L3.4, RPS3AP14, ATP5MGP2,
RP11-164H5.1, RP11-379B18.1, RP11-266I3.8, RPL34P27, RP11-747H12.3, GHC-1077H7.2, RP11-443I9.1, MTATP6P17, RP11-97F8.1, PLA2G12AP2, UBE2F-SCLY, ELOCP3, RPL19P1, SRSF10P1, MTND1P3, OR52A1, RBM22P7, MTCYBP24, OR2AG2, SMARCE1P3, AC024082.3, RP11-521C20.1, UBE2V1P9, RPL7P25, IGHVII-53-1,
OSBPL9P4, LLPAC-136A2.1, RP11-22C8.1, CASKIN1, CTD-2290C23.1, GAD1, USP12PY, RPL7L1P12, CCT7P1, RP11-819M15.1, SLN, OR2S2, RBMS2P1, RP11-1021N1.1, RP11-768G7.1, RPL7L1P11, FUT1, ADH7, CTD-3092A11.3, OR8B9P, SALL2, RP11-388G3.1, CDH10, PSG10P, MTND4P21,
CTC-458A3.1, MYF5, RP11-14I17.1, RP11-159H20.3, RP11-632K21.3, C20orf173, RP11-694I15.7, NT5DC4, MTND2P5, MYL7, RP11-424C20.2, PFKL, KLF14, RP11-701P16.3, FAM181B, RPL21P135, PJVK, DMRTC1, AC003045.1, CIR1P1, CHST8, RP11-551L14.8, SULT1C5P, TBC1D28, DPY19L2P4,
RPL34P1, ALKBH6, CAMKV, NF1P4, RPS7P11, CDK5R2, AC008132.13, RUNX3, SLC32A1, RP11-472B18.1, MKRN9P, ZNF628, CTC-559E9.12, SULT1E1, DIRAS2, EHMT1, LTC4S, AGGF1P8, TMEM201, RPSAP33, AICDA, CCDC142, RP1-131F15.2, AKAP8L, RENBP,
TYR, ENPP7P2, PEX10, CD276, SLC7A15P, SERPINA2, DDX6P2, GATD3, CRIPAK, MTND5P1, PAK4, ESPN, C1orf159, TMEM175, TEKT3, RPL7AP60, LENG9, ATCAY, SIX5, AC073310.4, JPH4, AC002310.17, SPACA7, XXCOS-LUCA11.5, RP5-1132H15.2,
SPEF1, DMRTC1B, SEPTIN10P1, OR1J2, GOLGA7B, INTS1, LHX3, PLEKHF1, RP13-88F20.1, FKBP4P6, TCHH, UNC119B, PSMD10P2, PQBP1, SUSD2, CCR6, DLX3, KCNJ12, SIRAL2, RP1-40G4P.1, RP11-362F19.2, KRT8P39, SLC35E4, CHERP, ZSWIM4,
PTPN23, RP1-309K20.6, RBM42, MGRN1, SLC6A8, MYPOP, EPN3, CADM1, ENTPD2, AF186192.5, LRSAM1, OR51R1P, LMX1B, ENTREP3, MLC1, ZNF781, ARFRP1, CTC-559E9.6, AC110299.5, OR2B6, RBBP8NL, BICRA, NPHS1, ZIC1, RPLP0P6,
PRIMA1, PALM3, TRPV6, MTG1, INSL6, RTN4R, NLRP2B, C1orf226, CCDC71, RP11-651P23.4, FNDC10, STOML1, CSAD, AKT1, SLC35H1, WNT3A, RP11-471G13.5, PRDM15, GYS1, WDR6, GTPBP6, PES1P2, ABHD16B, ZNF815P, HNRNPA1P6,
RP11-128A6.3, AC006026.1, PAK6, NCDN, LCNL1, DMWD, IRF2BP1, SPEG, RBBP8P1, RFX1, GUSBP8, SPATC1L, HSD3BP4, FAM43A, TPO, CEP131, ATN1, RP11-403D15.1, KHDC1L, PIANP, EMC10, RIPOR3, SMAD1, RXRG, PRDM16,
PTGER1, ZNF536, UCK1, OSBPL7, GPR4, SCARF2, RP11-449L13.2, PRR12, AURKC, OTUB1, SLC34A3, ADGRL1, KCNT1, TUBGCP2, PNPLA7, OVOL3, CCNB3, POMGNT2, C12orf42, MAGEB18, PPY2P, RHBDD3, RP11-182N22.7, PNLIP, MED26,
LSG1, RNF224, TRMT61A, DBP, DENND4B, SRSF12, OLA1P2, SEMA5B, ACOT8, PRPF31, ST3GAL2, ZNF513, ADRA2C, AC009120.8, MAP3K10, DSPP, CABLES2, CTB-23I7.3, FNDC9, FTHL17, TTYH3, RNASE10, SPMIP5, TMEM161A, POLR2I

Transcription factor: THAP8 (THAP domain containing 8)
